GO term: fatty acid elongation, polyunsaturated fatty acid
Species: Rattus norvegicus
Database: Gene Ontology annotations
Description: Elongation of a fatty acid chain into which two or more C-C double bonds have been introduced.
Identifier: GO:0034626
Parent terms: is a fatty acid elongation, unsaturated fatty acid
Aspect: biological process
Evidence codes: IBA biological aspect of ancestor; IDA direct assay; IEA electronic annotation; ISO sequence orthology

Genes annotated directly (3):
- Elovl1 (ELOVL fatty acid elongase 1): involved in, IBA
- Elovl5 (ELOVL fatty acid elongase 5): involved in, IDA PMID:12005057; IBA; IEA; ISO
- Elovl6 (ELOVL fatty acid elongase 6): involved in, IBA

Genes annotated directly: involved in, IBA; IEA; ISO (4):
Elovl2, Elovl7, Elovl3, Elovl4
